inner ear disease
Saccharomyces cerevisiae S288C, Alliance of Genome Resources disease annotations

An auditory system disease that is located in the part of the ear that contains organs of the senses of hearing and equilibrium.

Identifier: DOID:2952
Synonyms: inner ear diseases; Labyrinth Disease; labyrinth diseases; labyrinthine disease
Parent terms: is a auditory system disease
Child terms with annotated genes: sensorineural hearing loss (87); otosclerosis (1); vestibular disease (13); cochlear disease (1)
Evidence codes: IEA electronic annotation

Associated genes (1):
- PDC2 (Pdc2p): implicated via orthology, IEA based on CENPB (Hsa)

Further genes annotated to more specific terms (91):
ACT1, AGP1, AQY1, ARH1, BAP2, BAP3, BCS1, BDP1, BNI1, BNR1, BOR1, BTS1, CCS1, CDC14, CTA1, CTT1, CYC8, DNF3, FEN2, FKH1, FUN26, GAT1, GNP1, GTT2, GZF3,
HES1, HST2, HTS1, ISM1, KES1, KRS1, MCM2, MET12, MET13, MGM1, MHT1, MRPS12, MUP1, MUP3, MXR2, MYO1, MYO2, MYO4, NMA1, NMA2, NOB1, OGG1, OLE1, OSH2, PDE2,
PEX1, PIK1, PMC1, PRS1, PRS2, PRS3, PRS4, PTP1, RAV1, RFC1, RNR2, RNR4, RTG3, SAC6, SEO1, SLM3, SLM5, SOD1, SOD2, SSA1, SSA2, SSA3, SSA4, SSO1, STV1,
TIM13, TIM8, TRA1, UBP10, UBR1, UBR2, VHT1, VIP1, VMA2, VPH1, VPS33, YCF1, YET3, YGL159W, YPR003C, YVC1
